usher syndrome
Homo sapiens, Enrichr library OMIM Expanded

Set type: genes associated with a disease
Resource: http://www.omim.org/downloads

Genes (88):
- ADGRV1 (adhesion G protein-coupled receptor V1)
- PTPN13 (protein tyrosine phosphatase non-receptor type 13)
- CDK1 (cyclin dependent kinase 1)
- TSHB (thyroid stimulating hormone subunit beta)
- BUB1 (BUB1 mitotic checkpoint serine/threonine kinase)
- KPNA2 (karyopherin subunit alpha 2)
- MEN1 (menin 1)
- GIPC1 (GIPC PDZ domain containing family member 1)
- PTK2 (protein tyrosine kinase 2)
- VIPR1 (vasoactive intestinal peptide receptor 1)
- ADORA2A (adenosine A2a receptor)
- AXIN2 (axin 2)
- USH1G (USH1 protein network component sans)
- CSNK2A2 (casein kinase 2 alpha 2)
- RELA (RELA proto-oncogene, NF-kB subunit)
- ADCY1 (adenylate cyclase 1)
- USH1E (Usher syndrome 1E (autosomal recessive, severe))
- FUS (FUS DNA/RNA binding protein)
- JAK1 (Janus kinase 1)
- PTPRU (protein tyrosine phosphatase receptor type U)
- NHERF1 (NHERF family PDZ scaffold protein 1)
- TFAP2A (transcription factor AP-2 alpha)
- CRHR1 (corticotropin releasing hormone receptor 1)
- HMGA2 (high mobility group AT-hook 2)
- GNAQ (G protein subunit alpha q)
- CTNNB1 (catenin beta 1)
- LHCGR (luteinizing hormone/choriogonadotropin receptor)
- CREB1 (cAMP responsive element binding protein 1)
- SMAD1 (SMAD family member 1)
- GNAI2 (G protein subunit alpha i2)
- CTBP1 (C-terminal binding protein 1)
- AHR (aryl hydrocarbon receptor)
- JAK2 (Janus kinase 2)
- PPP2CA (protein phosphatase 2 catalytic subunit alpha)
- ARNT (aryl hydrocarbon receptor nuclear translocator)
- ARHGEF4 (Rho guanine nucleotide exchange factor 4)
- OPRD1 (opioid receptor delta 1)
- HNF1B (HNF1 homeobox B)
- PPARA (peroxisome proliferator activated receptor alpha)
- ADCY5 (adenylate cyclase 5)
- EP300 (EP300 lysine acetyltransferase)
- CAV1 (caveolin 1)
- EGFR (epidermal growth factor receptor)
- AIP (AHR interacting HSP90 co-chaperone)
- STAT3 (signal transducer and activator of transcription 3)
- TSHR (thyroid stimulating hormone receptor)
- NFKB1 (nuclear factor kappa B subunit 1)
- THRA (thyroid hormone receptor alpha)
- ADCY2 (adenylate cyclase 2)
- LHB (luteinizing hormone subunit beta)
- GNAS (GNAS complex locus)
- USH1C (USH1 protein network component harmonin)
- NCOR2 (nuclear receptor corepressor 2)
- FOS (Fos proto-oncogene, AP-1 transcription factor subunit)
- HDAC2 (histone deacetylase 2)
- WHRN (whirlin)
- DRD1 (dopamine receptor D1)
- APC (APC regulator of Wnt signaling pathway)
- IGF1R (insulin like growth factor 1 receptor)
- RGS18 (regulator of G protein signaling 18)
- PCDH15 (protocadherin related 15)
- HSP90AA1 (heat shock protein 90 alpha family class A member 1)
- CDX2 (caudal type homeobox 2)
- USH2A (usherin)
- HNF1A (HNF1 homeobox A)
- PTPRK (protein tyrosine phosphatase receptor type K)
- CREBBP (CREB binding lysine acetyltransferase)
- CXCR2 (C-X-C motif chemokine receptor 2)
- MYO7A (myosin VIIA)
- HNF4A (hepatocyte nuclear factor 4 alpha)
- NR2F1 (nuclear receptor subfamily 2 group F member 1)
- PRKACA (protein kinase cAMP-activated catalytic subunit alpha)
- ADRB2 (adrenoceptor beta 2)
- CGA (glycoprotein hormones, alpha polypeptide)
- DRD2 (dopamine receptor D2)
- CAV3 (caveolin 3)
- CEBPA (CCAAT enhancer binding protein alpha)
- PTGIR (prostaglandin I2 receptor)
- POU2F1 (POU class 2 homeobox 1)
- IQGAP1 (IQ motif containing GTPase activating protein 1)
- CLRN1 (clarin 1)
- USH1H (Usher syndrome 1H (autosomal recessive))
- GTF2B (general transcription factor IIB)
- AKAP13 (A-kinase anchoring protein 13)
- CSNK2A1 (casein kinase 2 alpha 1)
- PLAG1 (PLAG1 zinc finger)
- CCND1 (cyclin D1)
- PIK3R1 (phosphoinositide-3-kinase regulatory subunit 1)
